Organism: Candida parapsilosis CDC317
Source: Gene Ontology annotations
Aspect: cellular component
Evidence codes: IEA electronic annotation

Genes annotated directly (3):
- CPAR2_203570 (uncharacterized protein): located in, IEA
- EDC3 (Edc3p): located in, IEA
- CPAR2_107710 (uncharacterized protein): located in, IEA

GO term: cytoplasmic stress granule
A dense aggregation in the cytosol composed of proteins and RNAs that appear when the cell is under stress.
Identifier: GO:0010494
Synonyms: cytoplasmic mRNP granule; stress granule
Parent terms: is a cytoplasmic ribonucleoprotein granule
